Organism: Homo sapiens
Source: ChEA3 tissue library, ovary
Content: genes co-expressed with the factor in samples of this tissue

Co-expressed genes (300):
ZNF212, ZNF786, KRABD3, FOXP4, FOXD4, PCDH8, TMEM132E, ALX4, ARX, LRRC4B, GRK1, C1QL4, MAFIP, ZNF598, TELO2, CCDC78, FOXD4L1, PRRT4, TEDC2, KCNC1, MLST8, SLIT1, RTN4R, VASN, ARMC5,
MAG, NAA60, GOLGA2P8, CENPVL3, NRXN2, CMTM5, RP11-697E2.12, ROR2, VAX2, REPIN1, RP11-496I2.7, RPL5P7, TPBGL, RHBDL1, NELFB, MXRA5Y, AL034550.1, RP11-736N17.11, FLRT1, AP000344.4, E4F1, HOXD11, ZNF358, RAX2, PRKAR1B,
CD248, DNAAF5, ZNF648, CHTF18, LRRTM1, ZNF703, ADRA1D, GPRC5B, GPR20, SPSB3, FUS, ZNF205, ESPNL, PDIA4, DVL3, NRGN, GPSM1, MCM2, DPYSL4, KCNG3, PCDHA2, AC005336.5, RP13-395E19.2, RP11-49P4.7, TSSK2,
PDK2, SEMA3G, BRAT1, PFN3, SLC4A2, CASKIN1, RBMXL3, KATNB1, DDX54, RAB40C, OAF, MAPK8IP3, AC112497.1, FAM171A2, RNF26, GTF2F1, PTPN23, AC009517.2, NT5DC2, SOX21, SSPOP, RNPS1, ZNF425, GLIS2, PAX2,
TRIL, C1QTNF4, TCEA2, INTS1, ZNF467, TCF3, VWFP1, KCNH2, CCDC71, TBL3, PYY, PHC1P1, RP11-364L4.1, ZNF668, ADGRB2, SPINDOC, ZBTB12, SMARCA4, HS6ST1P1, UBALD1, RP11-335E8.1, TCF7L1, TECPR2, PDZD4, DUSP9,
FGD1, GFER, IRF2BP1, TSC2, SCARF2, PPY2P, EBLN1, GLI2, ST8SIA2, GPR45, NTHL1, DIO3, TNRC18, GDF5, KEAP1, RCOR2, POLD1, WDR6, ZNF414, ARHGEF17, CHRNA1, HOXD13, NR5A1, CCNF, PCDHA1,
RAB11B, MRPS34, PCDHB18P, SLC7A8, MED12, CTNNA2, ATP6V0E2, DUS3L, METTL26, NHLRC4, ANTKMT, RP1-137F1.3, FAM181A, STUB1, MEN1, GPR162, GNB2, PTPRS, DUX4L33, FGFR1, RP4-539M6.18, GPR137, ISYNA1, RP11-460E7.8, TRIP6,
PRPF19, CIZ1, NTN3, AC009336.19, PKDCC, ZNF768, SCYL1, KCND3, NOTCH3, TMUB1, DNPH1, CGB1, USH1G, EHMT2, RUSF1, AC012358.4, HNRNPM, VPS37D, GARS1P1, CLCN7, HNRNPA3, LA16C-306E5.2, GFRA3, ENHO, ODC1,
FOXG1, SCAP, RABL6, RTL8C, NALF2, FZD2, AC079112.1, B4GALNT4, CBX2, MATN4, MTA1, PCGF2, RP11-20I23.3, RPS2, MLLT1, RP11-66N11.6, MAN1B1, TMEM270, ARHGAP39, KCP, GTPBP6, H3C6, FASN, RP11-100G15.7, MAGEL2,
ADAMTS10, SYNGR4, SSNA1, OR7E31P, FBXL19, IGLL1, TBKBP1, BCAN, GOLGA2P7, EEFSEC, PCDHA7, RP11-262H14.5, CTB-50L17.10, INPP5E, DLX4, TMEM132A, KCNF1, SEPHS1P4, PPAN, IRF2BPL, FOXO1B, SLC18A3, DNASE1L2, TTYH3, LLGL1,
ZNF687, LSM14B, TSR3, CD276, VPREB3, RP11-215D10.1, TRAPPC5, RECQL4, DACT2, WDR24, BCL9L, CYP26B1, CEP131, XAB2, RNF187, SCN5A, SLC60A1, AC092162.2, LDB1, HNRNPA0, RP11-69A21.2, LHX1, RP11-496I2.4, RP4-800G7.2, HCFC1,
RP11-613H2.1, PKMYT1, APBB1, PCIF1, CNNM3, CAMSAP3, BCKDK, MRPS2, AC007389.1, TSSC4, ATG4B, CRAMP1, POLR2A, UHRF1, ECI1, OOEP, INTS15, TLE5, APLN, DTX1, WDR25, KCTD5, CENPVL1, RP11-141O19.1, ATG4D

Transcription factor: ZNF282 (zinc finger protein 282)
